microRNA set: ErbB signaling pathway
Species: Mus musculus
Database: miEAA, KEGG mature

microRNAs (193):
mmu-let-7b-5p, mmu-let-7c-5p, mmu-miR-101a-3p, mmu-miR-103-3p, mmu-miR-105, mmu-miR-10a-5p, mmu-miR-10b-5p, mmu-miR-1192, mmu-miR-1197-3p, mmu-miR-1199-5p, mmu-miR-122-5p, mmu-miR-1224-5p, mmu-miR-124-3p, mmu-miR-125b-5p, mmu-miR-126a-3p, mmu-miR-126a-5p, mmu-miR-129-1-3p, mmu-miR-129-2-3p, mmu-miR-129-5p, mmu-miR-134-5p, mmu-miR-135a-2-3p, mmu-miR-136-5p, mmu-miR-138-5p, mmu-miR-142a-3p, mmu-miR-143-3p,
mmu-miR-145a-5p, mmu-miR-146a-3p, mmu-miR-146a-5p, mmu-miR-146b-5p, mmu-miR-148a-3p, mmu-miR-148b-3p, mmu-miR-149-5p, mmu-miR-150-5p, mmu-miR-152-3p, mmu-miR-155-5p, mmu-miR-15a-5p, mmu-miR-16-5p, mmu-miR-17-5p, mmu-miR-181a-5p, mmu-miR-182-5p, mmu-miR-185-5p, mmu-miR-188-5p, mmu-miR-1894-3p, mmu-miR-1896, mmu-miR-1898, mmu-miR-1927, mmu-miR-1953, mmu-miR-1955-3p, mmu-miR-1958, mmu-miR-1983,
mmu-miR-199a-3p, mmu-miR-19b-3p, mmu-miR-1b-5p, mmu-miR-200b-3p, mmu-miR-200c-3p, mmu-miR-203-3p, mmu-miR-205-5p, mmu-miR-208a-5p, mmu-miR-214-3p, mmu-miR-2183, mmu-miR-219a-5p, mmu-miR-22-3p, mmu-miR-221-3p, mmu-miR-222-3p, mmu-miR-223-3p, mmu-miR-224-5p, mmu-miR-24-3p, mmu-miR-26a-5p, mmu-miR-27a-3p, mmu-miR-27b-3p, mmu-miR-291a-3p, mmu-miR-291b-3p, mmu-miR-294-3p, mmu-miR-295-3p, mmu-miR-296-3p,
mmu-miR-297a-5p, mmu-miR-297b-3p, mmu-miR-298-5p, mmu-miR-29b-1-5p, mmu-miR-29b-3p, mmu-miR-29c-3p, mmu-miR-301b-3p, mmu-miR-302a-3p, mmu-miR-302b-3p, mmu-miR-302d-3p, mmu-miR-3057-3p, mmu-miR-3062-5p, mmu-miR-3064-5p, mmu-miR-3067-5p, mmu-miR-3082-5p, mmu-miR-3085-3p, mmu-miR-3086-3p, mmu-miR-3087-3p, mmu-miR-3088-3p, mmu-miR-3090-3p, mmu-miR-3095-5p, mmu-miR-30a-5p, mmu-miR-30c-5p, mmu-miR-30e-5p, mmu-miR-3100-5p,
mmu-miR-3108-5p, mmu-miR-3110-5p, mmu-miR-324-3p, mmu-miR-329-3p, mmu-miR-338-5p, mmu-miR-339-5p, mmu-miR-340-5p, mmu-miR-342-3p, mmu-miR-342-5p, mmu-miR-344-3p, mmu-miR-344d-3p, mmu-miR-344e-3p, mmu-miR-344f-3p, mmu-miR-345-3p, mmu-miR-3473a, mmu-miR-3473c, mmu-miR-3474, mmu-miR-34b-5p, mmu-miR-3572-3p, mmu-miR-362-3p, mmu-miR-362-5p, mmu-miR-369-3p, mmu-miR-370-3p, mmu-miR-374b-5p, mmu-miR-377-3p,
mmu-miR-378a-3p, mmu-miR-381-3p, mmu-miR-384-3p, mmu-miR-3971, mmu-miR-410-3p, mmu-miR-412-3p, mmu-miR-425-5p, mmu-miR-433-3p, mmu-miR-449a-5p, mmu-miR-450b-3p, mmu-miR-451a, mmu-miR-463-3p, mmu-miR-466a-3p, mmu-miR-466b-3p, mmu-miR-466c-3p, mmu-miR-466d-3p, mmu-miR-466e-3p, mmu-miR-466f-3p, mmu-miR-466i-3p, mmu-miR-466l-3p, mmu-miR-466m-3p, mmu-miR-466n-3p, mmu-miR-466o-3p, mmu-miR-466p-3p, mmu-miR-466q,
mmu-miR-467f, mmu-miR-467g, mmu-miR-486a-5p, mmu-miR-486b-5p, mmu-miR-495-3p, mmu-miR-503-5p, mmu-miR-5101, mmu-miR-5113, mmu-miR-5116, mmu-miR-5125, mmu-miR-5127, mmu-miR-539-3p, mmu-miR-541-5p, mmu-miR-666-3p, mmu-miR-669a-3-3p, mmu-miR-669a-3p, mmu-miR-669b-5p, mmu-miR-669c-3p, mmu-miR-669f-3p, mmu-miR-669m-3p, mmu-miR-669o-3p, mmu-miR-673-5p, mmu-miR-692, mmu-miR-703, mmu-miR-709,
mmu-miR-741-3p, mmu-miR-758-3p, mmu-miR-7a-1-3p, mmu-miR-7a-2-3p, mmu-miR-7a-5p, mmu-miR-7b-5p, mmu-miR-871-5p, mmu-miR-873a-5p, mmu-miR-874-3p, mmu-miR-876-5p, mmu-miR-878-5p, mmu-miR-882, mmu-miR-883a-3p, mmu-miR-883a-5p, mmu-miR-883b-3p, mmu-miR-9-5p, mmu-miR-92a-3p, mmu-miR-99b-5p
